Set: Nervous System Diseases
Species: Homo sapiens
Database: Enrichr library GeDiPNet 2023
Set type: genes associated with a disease
Resource: http://gedipnet.bicnirrh.res.in/

Genes (227):
JUN FA2H COX15 GNGT1 PDE4D CAPN1 MTFMT NIPBL WAS HK1 PRKAR1A MPZ TNFRSF10A MT-CYB SMPD1 PHF6 CDKN2A TBC1D20 PPOX AARS1 GSTP1 HSPB3 CYP27A1 MT-ND1 NDUFV1
NDUFS2 NGF RNF113A PPARG SETD5 OSTM1 NPY MT-ND6 HADH XPC NDUFS7 ACER3 OPA1 LIPT1 SOD2 ABCB1 FOXRED1 ATXN8 PSMB1 CPT1C XPA MT-CO1 HADHA NOTCH2 KIF1B
ABCC1 SLC19A3 AMACR RAD21 AURKA ECE1 MYO5A TIMMDC1 AP1S1 SLC30A10 HSPB1 DNAJC3 SLC52A3 BSCL2 CAVIN1 HDAC8 AP5Z1 NDUFAF2 UCHL1 NDUFA13 MFF NEFH GCK MBL2 CTLA4
SCP2 PDSS1 GJB3 ECHS1 LYST ERCC4 SNAP29 NF2 SLC5A7 SDHA AGPAT2 PET100 GJB1 WFS1 DAPK1 NDUFAF3 RETREG1 ZFR ALOX12 IGF1 ERCC6 SGPL1 CYP2C8 DDB2 MKI67
DYNC1I1 MT-ATP6 CACNA1H VPS13A ERCC2 PMM2 PDHA1 SMC1A WNK1 MT-ND5 NAGA ATXN3 TNFRSF1B RHOBTB2 APTX HADHB NDUFA9 NDUFS4 WIPF1 MT-ND2 RAB3GAP1 SERPINB2 SCN11A PEX5 GFAP
PEX7 NDUFA10 MT-TK KIF1A NDUFB8 SMC3 NDUFA2 CA2 BTNL2 GJE1 TTBK2 GAN SIL1 NDUFAF6 TACO1 TBC1D24 CPOX KMT2A MYD88 INS GTF2H5 IGF1R FOS TMPRSS6 CAV1
NDUFS3 AGXT CISD2 TCF4 EGR2 MYOT RAB18 MAG KIF1C SOX10 XK NDUFS8 TTR MYH14 NDUFAF5 TFG MT-ND4 SCN10A DPYD AR ATP5F1E MT-ND4L CACNA1B GDAP1 TPI1
CSF3 ABCC8 SLC12A6 LDB3 GTF2E2 PPARD NDUFS1 ERCC3 PNPLA6 MT-CO3 SCO2 SLC46A1 SCN9A PDX1 SOX8 PHYH ATF3 PRPS1 TXN2 GLI1 IARS2 MARS1 NDUFA12 GCLC ICAM1
RAB3GAP2 SURF1 PNKP ERCC5 ATXN8OS MMP3 HLA-DRB1 HSD3B7 NDUFV2 PMP22 INPP5K CD28 IL6 GARS1 ERCC1 INSR SEPTIN9 SUCLA2 MPLKIP HFE ABCA1 KCNJ11 CASP9 PRKCE ADA2
SPG11 COXFA4
